Gene list: PMC3564263-msb201265-s8.xls-Down-regulated genes-RNA Localization
Species: Homo sapiens
Database: Enrichr library Rummagene signatures
Study: PMC3564263
Set type: gene sets mined from supplementary tables of open-access papers
Resource: https://rummagene.com/

Labelled down (16):
SEC13, WDR43, RAE1, SEH1L, NEDD1, IPO5, NUP107, WDR5, NPLOC4, RAN, WDR7, DYNLT1, TNPO3, DLC1, THOC6, WDR62
